Organism: Macaca mulatta
Source: Gene Ontology annotations
Aspect: biological process
Evidence codes: IEA electronic annotation

Genes annotated directly (2):
- ARRDC1 (arrestin domain containing 1): involved in, IEA
- ARRDC4 (arrestin domain containing 4): involved in, IEA

Further genes annotated to more specific terms (5):
ATP13A2, CD34, COPS5, RAB11A, TSG101

GO term: extracellular vesicle biogenesis
The assembly and secretion a set of components to form an extracellular vesicule, a membrane-bounded vesicle that is released into the extracellular region. Extracellular vesicles include exosomes, microvesicles and apoptotic bodies, based on the mechanism by which they are released from cells and differentiated based on their size and content.
Identifier: GO:0140112
Synonyms: extracellular vesicle assembly
Parent terms: is a cellular component biogenesis
Child terms with annotated genes: extracellular exosome biogenesis (5)
